# PMC3423373 F3

Organism: Homo sapiens
Source: Enrichr library PFOCR Pathways 2023
Set type: genes read from a pathway figure of a published paper
Resource: https://pfocr.wikipathways.org/

Genes (106):
ACVRL1, ADRB1, AHR, APEX1, APOE, ATM, B4GALT1, BATF, BCR, BLM, BMP2, BMPR2, BRCA2, BUB1, C3, CBX2, CBX3, CCN2, CCNE2, CCR4, CDC20, CDC7, CDK2, CENPE, CHEK1,
CHEK2, CITED2, CREB3, CSF2RB, CSF2RBP1, CSF3R, CXCR2, DBF4, DEK, DNMT1, E2F3, ECT2, EDN1, EFNA1, EGFR, EHMT1, ENG, EZH2, F11R, F2R, F3, FAS, FGF10, FOS, GATA2,
GMNN, GUCA2A, H2AX, HBEGF, HCLS1, HELLS, HMGB1, HMGB2, ILK, ITGB2, JAK2, JUND, KDR, KLF2, L3MBTL2, LGALS3, MAP3K6, MCM2, MCM3, MCM5, MCM6, MDC1, MYEF2, NFYB, NME2,
NRP1, ORC2, ORC6, PBK, PCNA, PDE4DIP, PDGFB, PHB1, PIK3R1, PMF1, PPARG, PRKCE, PTPRE, PTPRM, RB1, RRN3, SERPINE1, SET, SF3B3, SMARCC1, SOCS3, SOX17, TEAD4, TGFBR3, THBS1,
TIMP3, TMOD1, TRIM28, TUBA1B, VEGFA, XRCC6

Study: PMC3423373
